# Morquio syndrome A

Organism: Homo sapiens
Source: Enrichr library Rare Diseases AutoRIF ARCHS4 Predictions
Set type: genes associated with a disease
Resource: https://amp.pharm.mssm.edu/geneshot/

Genes (200):
PRKCD, TNFRSF14, SH3BP1, LGALS9, GM2A, TGFB1, ITGAM, APOBR, ARHGAP4, SPI1, ZYX, NADK, EHBP1L1, LILRB3, RPS6KA1, GAK, IL10RA, CXCL16, LRRC25, ARHGEF2, CCR5, RAB7B, C1QA, SDF4, NCF2,
ICAM1, GNAI2, CHST15, TLN1, TNFAIP2, AMDHD2, TRIM25, ADAM8, CTSS, STXBP2, CTSD, FURIN, VSIG4, EMILIN2, RIN3, ARAP1, PLEKHO1, RXRA, CREG1, GNS, TLR2, PSAP, TNFSF13, ELF4, FCER1G,
ITGAX, CHMP4B, CTSB, ISY1-RAB43, HLA-A, FERMT3, SIRPA, PARP10, CD4, RELB, TPCN1, HEXB, TBXAS1, CD163, CD14, CYBA, NPL, MGAT1, EHD1, CAPG, WDR81, ABCD1, STK40, RAB35, NCF4,
CYP27A1, IKBKG, CAPZB, SLC43A2, NINJ1, LITAF, CTSZ, HCK, TNFRSF1B, PLEKHM2, GPR84, SLC38A10, PNPLA6, C1QC, AP5Z1, TYMP, GAA, STAB1, C5AR1, GRINA, KCNQ1, MVP, AP5B1, RHOG, ARPC1B,
NPC2, TPP1, PLCB2, IRF5, RAPGEF1, PPP1R18, IL13RA1, SLC49A3, PILRA, TSPO, LAMP1, IL17RA, STX11, TCIRG1, CMKLR1, OGFR, ARRB2, ADA2, MAN2B1, RAB20, LRP10, MAP2K3, ACSL1, TMEM127, TICAM1,
SCAMP2, PPM1M, ACP5, CD68, ARHGAP27, C3AR1, FTL, TOM1, VASP, NAGLU, SPHK1, SQOR, NUCB1, SIGLEC1, PLEKHO2, DPP7, ELL, CLCN7, CTDSP1, UNC93B1, SRC, EFHD2, LILRB4, GMIP, ANXA11,
FCGRT, NR1H3, GNB2, GPX1, SLC15A3, OSCAR, PLAUR, DNM2, LAPTM5, USF2, ARSA, GRN, TNFRSF1A, CSF1R, CEBPB, FGR, RAB5C, ACP2, MAP3K11, CTSA, TYROBP, TNIP1, CCR1, THEMIS2, LILRB2,
OAZ1, AOAH, MYO9B, BCL3, SIGLEC9, CYBB, NFKB2, FMNL1, SBNO2, STAT6, IFNGR2, IFI30, PIK3R5, SLC8B1, CYTH4, AMPD3, GRK2, CTSH, SECTM1, MAPKAPK2, SLC7A7, METRNL, TMBIM1, LGMN, HK3
